Organism: Mus musculus
Source: Mouse Genome Informatics, Mammalian Phenotype annotations of single-gene genotypes

Genes whose perturbation gives this phenotype (15):
- Ercc6l (excision repair cross-complementing rodent repair deficiency complementation group 6 like): Ercc6l<tm1.2Ajlc>/Y PMID:30232008
- Abraxas2 (BRISC complex subunit): Abraxas2<tm1.2Bwng>/Abraxas2<tm1.2Bwng> PMID:28860160
- Atr (ataxia telangiectasia and Rad3 related): Atr<tm1Ofc>/Atr<tm1Ofc> PMID:19620979
- Bard1 (BRCA1 associated RING domain 1): Bard1<tm1.1Rjbr>/Bard1<tm1.1Rjbr> PMID:30244837; Bard1<tm2.1Rjbr>/Bard1<tm2.1Rjbr> PMID:30244837
- Mcm8 (minichromosome maintenance 8 homologous recombination repair factor): Mcm8<tm1.1Geno>/Mcm8<tm1.1Geno> PMID:22771120
- Lmna (lamin A): Lmna<Dhe>/Lmna<+> PMID:21464947
- Mcm9 (minichromosome maintenance 9 homologous recombination repair factor): Mcm9<tm1.1Geno>/Mcm9<tm1.1Geno> PMID:22771120
- Sirt1 (sirtuin 1): Sirt1<tm1.1Cxd>/Sirt1<tm1.1Cxd> PMID:18835033
- Cep290 (centrosomal protein 290): Cep290<Gt(CC0582)Wtsi>/Cep290<Gt(CC0582)Wtsi> PMID:26301811
- Sdccag8 (serologically defined colon cancer antigen 8): Sdccag8<Gt(OST40418)Lex>/Sdccag8<Gt(OST40418)Lex> PMID:24722439
- Lig1 (ligase I, DNA, ATP-dependent): Lig1<tm1Dwm>/Lig1<tm1Dwm> PMID:11896201
- Ncoa4 (nuclear receptor coactivator 4): Ncoa4<tm1Msnt>/Ncoa4<tm1Msnt> PMID:24910095
- Donson (downstream neighbor of SON): Donson<em1Anpj>/Donson<em1Anpj> PMID:37590370
- Brip1 (BRCA1 interacting protein C-terminal helicase 1): Brip1<Gt(RRI409)Byg>/Brip1<Gt(RRI409)Byg> PMID:26637282
- Pole4 (polymerase (DNA-directed), epsilon 4 (p12 subunit)): Pole4<tm1(KOMP)Vlcg>/Pole4<tm1(KOMP)Vlcg> PMID:29754823

Further genes annotated to more specific terms (9):
- Cdkn1a (cyclin dependent kinase inhibitor 1A)
- Fen1 (flap structure specific endonuclease 1)
- Gins3 (GINS complex subunit 3)
- Mcm3 (minichromosome maintenance complex component 3)
- Paxip1 (PAX interacting (with transcription-activation domain) protein 1)
- Pura (purine rich element binding protein A)
- Rel (Rel proto-oncogene, NFKB subunit)
- Rtel1 (regulator of telomere elongation helicase 1)
- Trp53 (transformation related protein 53)

Phenotype: abnormal DNA replication
any anomaly in the process whereby new strands of DNA are synthesized
Identifier: MP:0008057
Parent terms: is a abnormal metabolism; is a abnormal intracellular organelle physiology
Child terms with annotated genes: increased DNA replication (2); decreased DNA replication (7)
